ubiquitin-modified protein reader activity
Rattus norvegicus, Gene Ontology annotations

A molecular adaptor recognizes and binds a target protein containing a ubiquitination modification and brings the target protein into contact with another protein to allow those proteins to function in a coordinated way.

Identifier: GO:0140036
Synonyms: ubiquitin-dependent protein binding
Parent terms: is a ubiquitin-like protein reader activity
Child terms with annotated genes: ubiquitin-modified histone reader activity (7)
Aspect: molecular function
Evidence codes: IBA biological aspect of ancestor; IEA electronic annotation; ISO sequence orthology; ISS sequence or structural similarity

Genes annotated directly (8):
- Ankrd13a (ankyrin repeat domain 13a): enables, IBA; IEA; ISO
- Ankrd13d (ankyrin repeat domain 13D): enables, IBA; IEA; ISO
- Faap20 (FA core complex associated protein 20): enables, ISS; ISO
- Fan1 (FANCD2 and FANCI associated nuclease 1): enables, ISO
- Hgs (hepatocyte growth factor-regulated tyrosine kinase substrate): enables, ISO
- Pex6 (peroxisomal biogenesis factor 6): enables, ISS; IEA; ISO
- Plaa (phospholipase A2, activating protein): enables, IBA
- Sqstm1 (sequestosome 1): enables, ISS; IEA; ISO

Genes annotated directly: enables, IEA; ISO (5):
Ankrd13b, Dnajb2, Pex1, Riok3, Vcp

Further genes annotated to more specific terms (7):
Ccdc38, Dnajc2, Jarid2, Rnf169, Tp53bp1, Uimc1, Usp15
